IDH1-AS1
Homo sapiens, Enrichr library lncHUB lncRNA Co-Expression

Set type: genes whose expression correlates most with the named gene across public RNA-seq samples
Resource: https://amp.pharm.mssm.edu/lnchub/

Genes (100):
- NSMCE1 (NSE1 component of SMC5/6 complex)
- CCDC142 (coiled-coil domain containing 142)
- CCS (copper chaperone for superoxide dismutase)
- ENDOG (endonuclease G)
- TZMP1 (transition zone microprotein 1)
- NDUFAF8 (NADH:ubiquinone oxidoreductase complex assembly factor 8)
- HINT2 (histidine triad nucleotide binding protein 2)
- UQCC5 (ubiquinol-cytochrome c reductase complex assembly factor 5)
- CINP (cyclin dependent kinase 2 interacting protein)
- NAA38 (N-alpha-acetyltransferase 38, NatC auxiliary subunit)
- MBLAC1 (metallo-beta-lactamase domain containing 1)
- TUT1 (terminal uridylyl transferase 1, U6 snRNA-specific)
- CHCHD1 (coiled-coil-helix-coiled-coil-helix domain containing 1)
- LAMTOR4 (late endosomal/lysosomal adaptor, MAPK and MTOR activator 4)
- MRPL53 (mitochondrial ribosomal protein L53)
- RPP25L (ribonuclease P/MRP subunit p25 like)
- RFNG (RFNG O-fucosylpeptide 3-beta-N-acetylglucosaminyltransferase)
- OCEL1 (occludin/ELL domain containing 1)
- SWI5 (SWI5 homologous recombination repair protein)
- PET100 (PET100 cytochrome c oxidase chaperone)
- PEX39 (peroxisomal biogenesis factor 39)
- POP5 (POP5 ribonuclease P/MRP subunit)
- LBHD1 (LBH domain containing 1)
- TXNRD2 (thioredoxin reductase 2)
- LAMTOR2 (late endosomal/lysosomal adaptor, MAPK and MTOR activator 2)
- PTGES3L-AARSD1 (PTGES3L-AARSD1 readthrough)
- SS18L2 (SS18 like 2)
- TEN1 (TEN1 subunit of CST complex)
- MRPL24 (mitochondrial ribosomal protein L24)
- NMRAL1 (NmrA like redox sensor 1)
- MRPL54 (mitochondrial ribosomal protein L54)
- MRPL27 (mitochondrial ribosomal protein L27)
- NDUFA2 (NADH:ubiquinone oxidoreductase subunit A2)
- COPRS (coordinator of PRMT5 and differentiation stimulator)
- TFPT (TCF3 fusion partner)
- MRPL20 (mitochondrial ribosomal protein L20)
- TRAPPC6A (trafficking protein particle complex subunit 6A)
- C11orf98 (chromosome 11 open reading frame 98)
- UQCRQ (ubiquinol-cytochrome c reductase complex III subunit VII)
- CDPF1 (cysteine rich DPF motif domain containing 1)
- HYPK (huntingtin interacting protein K)
- RPS19BP1 (ribosomal protein S19 binding protein 1)
- PAOX (polyamine oxidase)
- HDDC3 (HD domain containing 3)
- ZNHIT2 (zinc finger HIT-type containing 2)
- DDT (D-dopachrome tautomerase)
- FAM174C (family with sequence similarity 174 member C)
- TRPT1 (tRNA phosphotransferase 1)
- AARSD1 (alanyl-tRNA synthetase domain containing 1)
- GCAT (glycine C-acetyltransferase)
- MCAT (malonyl-CoA-acyl carrier protein transacylase)
- FMC1 (formation of mitochondrial complex V assembly factor 1)
- MPND (MPN domain containing)
- PRADC1 (protease associated domain containing 1)
- MRPL52 (mitochondrial ribosomal protein L52)
- B3GAT3 (beta-1,3-glucuronyltransferase 3)
- MYL5 (myosin light chain 5)
- ANKRD13C-DT (ANKRD13C divergent transcript)
- OXLD1 (oxidoreductase like domain containing 1)
- EDF1 (endothelial differentiation related factor 1)
- C1orf50 (chromosome 1 open reading frame 50)
- LSMEM2 (leucine rich single-pass membrane protein 2)
- EIF2B4 (eukaryotic translation initiation factor 2B subunit delta)
- NDUFA11 (NADH:ubiquinone oxidoreductase subunit A11)
- GMPPA (GDP-mannose pyrophosphorylase A)
- ZNHIT1 (zinc finger HIT-type containing 1)
- HSCB (HscB mitochondrial iron-sulfur cluster cochaperone)
- CHCHD5 (coiled-coil-helix-coiled-coil-helix domain containing 5)
- MGMT (O-6-methylguanine-DNA methyltransferase)
- UQCC3 (ubiquinol-cytochrome c reductase complex assembly factor 3)
- DPM3 (dolichyl-phosphate mannosyltransferase subunit 3, regulatory)
- UFSP1 (UFM1 specific peptidase 1)
- DNAJC30 (DnaJ heat shock protein family (Hsp40) member C30)
- EIF4EBP3 (eukaryotic translation initiation factor 4E binding protein 3)
- ALKBH7 (alkB homolog 7, RNA demethylase)
- NDUFB1 (NADH:ubiquinone oxidoreductase subunit B1)
- MMAB (metabolism of cobalamin associated B)
- CCDC159 (coiled-coil domain containing 159)
- C19orf73 (chromosome 19 open reading frame 73)
- YBEY (ybeY metalloendoribonuclease)
- GSTZ1 (glutathione S-transferase zeta 1)
- TMEM256 (transmembrane protein 256)
- NDUFB10 (NADH:ubiquinone oxidoreductase subunit B10)
- ELP6 (elongator acetyltransferase complex subunit 6)
- ETV2 (ETS variant transcription factor 2)
- SMDT1 (single-pass membrane protein with aspartate rich tail 1)
- TSR3 (TSR3 ribosome maturation factor)
- PCYT2 (phosphate cytidylyltransferase 2, ethanolamine)
- PEX11G (peroxisomal biogenesis factor 11 gamma)
- AURKAIP1 (aurora kinase A interacting protein 1)
- DDTL (D-dopachrome tautomerase like)
- SCAND1 (SCAN domain containing 1)
- MRPL55 (mitochondrial ribosomal protein L55)
- CENPX (centromere protein X)
- SURF1 (SURF1 cytochrome c oxidase assembly factor)
- DCXR (dicarbonyl and L-xylulose reductase)
- EMC9 (ER membrane protein complex subunit 9)
- ZNF593 (zinc finger protein 593)
- MRPL41 (mitochondrial ribosomal protein L41)
- ABHD1 (abhydrolase domain containing 1)
